microRNA set: Xrcc2
Species: Mus musculus
Database: miEAA, miRTarBase mature

microRNAs (19):
- mmu-miR-10a-5p
- mmu-miR-10b-5p
- mmu-miR-1192
- mmu-miR-1195
- mmu-miR-132-3p
- mmu-miR-139-5p
- mmu-miR-212-3p
- mmu-miR-290a-5p
- mmu-miR-292a-5p
- mmu-miR-3059-5p
- mmu-miR-3082-5p
- mmu-miR-3089-5p
- mmu-miR-339-5p
- mmu-miR-3473c
- mmu-miR-495-3p
- mmu-miR-5135
- mmu-miR-665-3p
- mmu-miR-759
- mmu-miR-804
